Cell type: CD8 T cells, Colon
Species: Homo sapiens
Database: singleCellBase
Subtypes: CD8 naive T cells; CD8-GZMK; CD8-ITGAE; CD8 & gammadeltaT-ENTPD1; CD8 & gammadeltaT-ZNF683
Papers: High-dimensional cytometric analysis of colorectal cancer reveals novel mediators of antitumour immunity | Mucosal Profiling of Pediatric-Onset Colitis and IBD Reveals Common Pathogenics and Therapeutic Pathways | Single-cell atlas of colonic CD8+ T cells in ulcerative colitis
Tissue: Colon

Markers, PMID 31270164 (1):
- CD8A (CD8 subunit alpha)

Markers, PMID 31730855 (37):
AIF1, CCR7, CD248, CD8B, EEF1B2, KLF2, LEF1, NELL2, R, RP11-291B21.2, RPL11, RPL13, RPL14, RPL18, RPL18A, RPL19, RPL21, RPL22, RPL30, RPL32, RPL34, RPL35A, RPL39, RPL5, RPS10,
RPS12, RPS13, RPS14, RPS18, RPS23, RPS27A, RPS28, RPS3A, RPS5, RPS6, RPS8, SELL

Markers, PMID 31730855 (41):
- SH2D1A (SH2 domain containing 1A)
- LYST (lysosomal trafficking regulator)
- CMC1 (C-X9-C motif containing 1)
- OASL (2'-5'-oligoadenylate synthetase like)
- HCST (hematopoietic cell signal transducer)
- HLA-DQA1 (major histocompatibility complex, class II, DQ alpha 1)
- APOBEC3G (apolipoprotein B mRNA editing enzyme catalytic subunit 3G)
- HLA-B (major histocompatibility complex, class I, B)
- DTHD1 (death domain containing 1)
- AHNAK (AHNAK nucleoprotein)
- HLA-DRA (major histocompatibility complex, class II, DR alpha)
- HLA-A (major histocompatibility complex, class I, A)
- HLA-DPB1 (major histocompatibility complex, class II, DP beta 1)
- HLA-DPA1 (major histocompatibility complex, class II, DP alpha 1)
- PLEK (pleckstrin)
- GZMK (granzyme K)
- FGFBP2 (fibroblast growth factor binding protein 2)
- JAKMIP1 (janus kinase and microtubule interacting protein 1)
- F2R (coagulation factor II thrombin receptor)
- ENC1 (ectodermal-neural cortex 1)
- TNFSF9 (TNF superfamily member 9)
- KLRG1 (killer cell lectin like receptor G1)
- CCL5 (C-C motif chemokine ligand 5)
- GZMH (granzyme H)
- S1PR5 (sphingosine-1-phosphate receptor 5)
- ADRB2 (adrenoceptor beta 2)
- SAMD3 (sterile alpha motif domain containing 3)
- HLA-DRB1 (major histocompatibility complex, class II, DR beta 1)
- ITGB2 (integrin subunit beta 2)
- NKG7 (natural killer cell granule protein 7)
- LINC0015
- CCL4 (C-C motif chemokine ligand 4)
- HLA-DQB1 (major histocompatibility complex, class II, DQ beta 1)
- DUSP2 (dual specificity phosphatase 2)
- CD74 (CD74 molecule)
- GZMM (granzyme M)
- PRF1 (perforin 1)
- CST7 (cystatin F)
- CYBA (cytochrome b-245 alpha chain)
- EOMES (eomesodermin)
- CRTAM (cytotoxic and regulatory T cell molecule)

Markers, PMID 31730855 (44):
- ABI3 (ABI family member 3)
- AC020571.3
- AC092580.4
- ACTB (actin beta)
- ALOX5AP (arachidonate 5-lipoxygenase activating protein)
- ANXA1 (annexin A1)
- ASB2 (ankyrin repeat and SOCS box containing 2)
- CAPG (capping actin protein, gelsolin like)
- CCL4 (C-C motif chemokine ligand 4)
- CCL4L2 (C-C motif chemokine ligand 4 like 2)
- CCL5 (C-C motif chemokine ligand 5)
- CD101 (CD101 molecule)
- CD2 (CD2 molecule)
- CD3D (CD3 delta subunit of T-cell receptor complex)
- CD3E (CD3 epsilon subunit of T-cell receptor complex)
- CD3G (CD3 gamma subunit of T-cell receptor complex)
- CD52 (CD52 molecule)
- CD8A (CD8 subunit alpha)
- CD8B (CD8 subunit beta)
- CD96 (CD96 molecule)
- COTL1 (coactosin like F-actin binding protein 1)
- CST7 (cystatin F)
- CXCR6 (C-X-C motif chemokine receptor 6)
- FKBP11 (FKBP prolyl isomerase 11)
- GAPDH (glyceraldehyde-3-phosphate dehydrogenase)
- GPR34 (G protein-coupled receptor 34)
- GYG1 (glycogenin 1)
- GZMA (granzyme A)
- HOPX (HOP homeobox)
- ID2 (inhibitor of DNA binding 2)
- IFNG (interferon gamma)
- ITGA1 (integrin subunit alpha 1)
- ITGAE (integrin subunit alpha E)
- ITM2C (integral membrane protein 2C)
- JAML (junction adhesion molecule like)
- KLRD1 (killer cell lectin like receptor D1)
- LAG3 (lymphocyte activating 3)
- LGALS1 (galectin 1)
- NKG7 (natural killer cell granule protein 7)
- OSTF1 (osteoclast stimulating factor 1)
- S100A4 (S100 calcium binding protein A4)
- S100A6 (S100 calcium binding protein A6)
- SH3BGRL3 (SH3 domain binding glutamate rich protein like 3)
- TH (tyrosine hydroxylase)

Markers, PMID 32747828 (3):
CD6, GNLY, LAYN

Markers, PMID 31730855 (42):
ABI3 ACP5 ALOX5AP CAPG CCL5 CD247 CD63 CD7 CD96 CLIC3 ENTPD1 FCER1G GAPDH GPR15 GPR65 GSTP1 GZMA GZMB HOPX ID3 ITGA1 ITGAE KIR2DL4 KLRD1 LAT2
LDLRAD4 LGALS1 MAP3K8 MT-CO1 NKG7 PLAAT4 PLPP1 PTPN22 RGS1 RHOC RP11-277P12.6 SH2D1B SLA2 SYTL3 TIGIT TMIGD2 TPI1

Markers, PMID 31730855 (43):
- ANTKMT (adenine nucleotide translocase lysine methyltransferase)
- AOAH (acyloxyacyl hydrolase)
- CCL5 (C-C motif chemokine ligand 5)
- CD63 (CD63 molecule)
- CD7 (CD7 molecule)
- CD9 (CD9 molecule)
- CD99 (CD99 molecule (Xg blood group))
- CLIC1 (CLIC family member 1)
- CRTAM (cytotoxic and regulatory T cell molecule)
- CTSW (cathepsin W)
- CXCR3 (C-X-C motif chemokine receptor 3)
- CXXC5 (CXXC finger protein 5)
- FCRL3 (Fc receptor like 3)
- FCRL6 (Fc receptor like 6)
- FOS (Fos proto-oncogene, AP-1 transcription factor subunit)
- FXYD2 (FXYD domain containing ion transport regulator 2)
- HCST (hematopoietic cell signal transducer)
- HMGN3 (high mobility group nucleosomal binding domain 3)
- IFITM1 (interferon induced transmembrane protein 1)
- IFITM2 (interferon induced transmembrane protein 2)
- IFITM3 (interferon induced transmembrane protein 3)
- IKZF2 (IKAROS family zinc finger 2)
- ITM2C (integral membrane protein 2C)
- KIR3DL2 (killer cell immunoglobulin like receptor, three Ig domains and long cytoplasmic tail 2)
- KLRC3 (killer cell lectin like receptor C3)
- KLRD1 (killer cell lectin like receptor D1)
- LDLRAD4 (low density lipoprotein receptor class A domain containing 4)
- LEF1 (lymphoid enhancer binding factor 1)
- MATK (megakaryocyte-associated tyrosine kinase)
- MGLL (monoglyceride lipase)
- NUCB2 (nucleobindin 2)
- PLK2 (polo like kinase 2)
- PRMT9 (protein arginine methyltransferase 9)
- RIN3 (Ras and Rab interactor 3)
- S100A10 (S100 calcium binding protein A10)
- SPINT2 (serine peptidase inhibitor, Kunitz type 2)
- SYNGR1 (synaptogyrin 1)
- TRDC (T cell receptor delta constant)
- TRG-AS1 (TRG antisense RNA 1)
- TRGV2 (T cell receptor gamma variable 2)
- TRGV4 (T cell receptor gamma variable 4)
- TRGV8 (T cell receptor gamma variable 8)
- ZNF683 (zinc finger protein 683)
